# hypospadias

Organism: Caenorhabditis elegans
Source: Alliance of Genome Resources disease annotations
Evidence codes: IEA electronic annotation

A physical disorder characterized by an abnormally placed urethral opening on the underside of the penis or on the perineum.

Associated genes (12):
- egl-15 (Myoblast growth factor receptor egl-15;receptor protein-tyrosine kinase): marker via orthology, IEA based on Fgfr2 (Rno)
- egl-17 (uncharacterized protein): marker via orthology, IEA based on Fgf8 (Rno)
- gst-10 (Glutathione S-transferase P 10;glutathione transferase): implicated via orthology, IEA based on GSTM1 (Hsa)
- gst-23 (Glutathione S-transferase): implicated via orthology, IEA based on GSTM1 (Hsa)
- let-756 (Protein let-756): marker via orthology, IEA based on Fgf10 (Rno)
- sma-2 (Dwarfin sma-2;MH2 domain-containing protein): marker via orthology, IEA based on Smad3 (Rno)
- srdf-2.1 (3-oxo-5alpha-steroid 4-dehydrogenase (NADP(+))): implicated via orthology, IEA based on SRD5A2 (Hsa)
- srdf-2.2 (3-oxo-5alpha-steroid 4-dehydrogenase (NADP(+))): implicated via orthology, IEA based on SRD5A2 (Hsa)
- tra-1 (Sex-determining transformer protein 1): marker via orthology, IEA based on Gli3 (Rno)
- zag-1 (Zinc finger E-box-binding homeobox protein zag-1): marker via orthology, IEA based on Zeb1 (Rno)
- ZK1251.3 (3-oxo-5alpha-steroid 4-dehydrogenase (NADP(+))): implicated via orthology, IEA based on SRD5A2 (Hsa)
- ztf-14 (C2H2-type domain-containing protein): marker via orthology, IEA based on Gli3 (Rno)

Further genes annotated to more specific terms (1):
madd-2

Identifier: DOID:10892
Synonyms: familial hypospadias; hypospadia
Parent terms: is a physical disorder; is a penile disease; is a Urogenital Abnormalities
Child terms with annotated genes: Opitz GBBB syndrome (1)
